Organism: Homo sapiens
Source: Harmonizome dataset DGIdb Drug Targets 2026
Set type: drug
Association: protein-drug associations by data aggregation and curation
Measurement: association by data aggregation

Genes (20):
HLA-DRB5, ERAP2, HLA-DRA, HLA-DPB1, PTPN22, HLA-DQB1, ERAP1, HLA-C, HLA-A, HLA-B, HLA-DRB1, IL10, POLH, CYP2C9, CYP3A4, CYP2C19, VDR, POLK, CYP1A2, CYP2D6

Gene set: AMOXICILLIN ANHYDROUS
Link: https://dgidb.org/results?searchType=drug&searchTerms=AMOXICILLIN ANHYDROUS
